Organism: Canis lupus familiaris
Source: Gene Ontology annotations
Aspect: biological process
Evidence codes: IBA biological aspect of ancestor; IEA electronic annotation

Genes annotated directly (1):
- ODAD3 (outer dynein arm docking complex subunit 3): involved in, IEA; IBA

Genes annotated directly: involved in, IBA; IEA (10):
CCDC63, CYB5D1, DNAI1, DNAI2, DNAI4, HYDIN, NME5, ODAD1, RSPH4A, SPAG6

Genes annotated directly: involved in, IEA (20):
- DNAH7 (dynein axonemal heavy chain 7)
- TTLL3 (tubulin tyrosine ligase like 3)
- CFAP221 (cilia and flagella associated protein 221)
- TTC29 (tetratricopeptide repeat domain 29)
- DNAH9 (dynein axonemal heavy chain 9)
- DNAAF1 (dynein axonemal assembly factor 1)
- DNAAF5 (dynein axonemal assembly factor 5)
- DNAAF19 (dynein axonemal assembly factor 19)
- CFAP43 (cilia and flagella associated protein 43)
- PIERCE2 (piercer of microtubule wall 2)
- CAMSAP3 (calmodulin regulated spectrin associated protein family member 3)
- RSPH9 (radial spoke head component 9)
- CFAP70 (cilia and flagella associated protein 70)
- DNAAF4 (dynein axonemal assembly factor 4)
- CFAP65 (cilia and flagella associated protein 65)
- DNAAF11 (dynein axonemal assembly factor 11)
- ODAD4 (outer dynein arm docking complex subunit 4)
- DNAAF6 (dynein axonemal assembly factor 6)
- TTLL8 (tubulin tyrosine ligase like 8)
- CCDC39 (coiled-coil domain 39 molecular ruler complex subunit)

Further genes annotated to more specific terms (119):
- A0A8I3MY17
- A0A8I3NRS6
- A0A8I3PR12
- A0A8I3PRG4
- A0A8I3PT12
- A0A8I3RSS6
- A0A8I3S8X7
- ADCY10 (adenylate cyclase 10)
- ADCY3 (adenylate cyclase 3)
- ADPRS (ADP-ribosylserine hydrolase)
- AKAP3 (A-kinase anchoring protein 3)
- AKAP4 (A-kinase anchoring protein 4)
- ARMC12 (armadillo repeat containing 12)
- ARMC2 (armadillo repeat containing 2)
- ATP2B4 (ATPase plasma membrane Ca2+ transporting 4)
- BBOF1 (basal body orientation factor 1)
- CABS1 (calcium binding protein, spermatid associated 1)
- CATSPER1 (cation channel sperm associated 1)
- CATSPER2 (cation channel sperm associated 2)
- CATSPER3 (cation channel sperm associated 3)
- CATSPER4 (cation channel sperm associated 4)
- CATSPERE (catsper channel auxiliary subunit epsilon)
- CATSPERZ (catsper channel auxiliary subunit zeta)
- CCDC146 (coiled-coil domain containing 146)
- CCDC181 (coiled-coil domain containing 181)
- CCDC40 (coiled-coil domain 40 molecular ruler complex subunit)
- CEP131 (centrosomal protein 131)
- CEP78 (centrosomal protein 78)
- CFAP107 (cilia and flagella associated protein 107)
- CFAP157 (cilia and flagella associated protein 157)
- CFAP161 (cilia and flagella associated protein 161)
- CFAP20 (cilia and flagella associated protein 20)
- CFAP206 (cilia and flagella associated protein 206)
- CFAP210 (cilia and flagella associated protein 210)
- CFAP251 (cilia and flagella associated protein 251)
- CFAP276 (cilia and flagella associated protein 276)
- CFAP44 (cilia and flagella associated protein 44)
- CFAP47 (cilia and flagella associated protein 47)
- CFAP52 (cilia and flagella associated protein 52)
- CFAP54 (cilia and flagella associated protein 54)
- CFAP61 (cilia and flagella associated protein 61)
- CFAP68 (cilia and flagella associated protein 68)
- CFAP77 (cilia and flagella associated protein 77)
- CFAP90 (cilia and flagella associated protein 90)
- CFAP95 (cilia and flagella associated protein 95)
- CFAP97D1 (CFAP97 domain containing 1)
- CIMIP2A (ciliary microtubule inner protein 2A)
- CIMIP2C (ciliary microtubule inner protein 2C)
- DNAAF2 (dynein axonemal assembly factor 2)
- DNAH1 (dynein axonemal heavy chain 1)
- DNAH11 (dynein axonemal heavy chain 11)
- DNAH12 (dynein axonemal heavy chain 12)
- DNAH17 (dynein axonemal heavy chain 17)
- DNAH2 (dynein axonemal heavy chain 2)
- DNAH3 (dynein axonemal heavy chain 3)
- DNAH8 (dynein axonemal heavy chain 8)
- DNAI3 (dynein axonemal intermediate chain 3)
- DRC4 (dynein regulatory complex subunit 4)
- DRC5 (dynein regulatory complex subunit 5)
- DRC7 (dynein regulatory complex subunit 7)
- DRC9 (dynein regulatory complex subunit 9)
- DUSP21 (dual specificity phosphatase 21)
- DZIP1 (DAZ interacting zinc finger protein 1)
- EFCAB9 (EF-hand calcium binding domain 9)
- EFHB (EF-hand domain family member B)
- EFHC2 (EF-hand domain containing 2)
- ENKUR (enkurin, TRPC channel interacting protein)
- GK2 (glycerol kinase 2)
- HOATZ (HOATZ cilia and flagella associated protein)
- IFT81 (intraflagellar transport 81)
- ING2 (inhibitor of growth family member 2)
- IQUB (IQ motif and ubiquitin domain containing)
- LOC119868745 (oral-facial-digital syndrome 1 protein-like)
- LOC119881789 (profilin-4)
- LRRC23 (leucine rich repeat containing 23)
- LRRC46 (leucine rich repeat containing 46)
- LZTFL1 (leucine zipper transcription factor like 1)
- MEIG1 (meiosis/spermiogenesis associated 1)
- MNS1 (meiosis specific nuclear structural 1)
- NME7 (NME/NM23 family member 7)
- NME8 (NME/NM23 family member 8)
- OFD1 (OFD1 centriole and centriolar satellite protein)
- PACRG (parkin coregulated)
- PRSS55 (serine protease 55)
- QRICH2 (glutamine rich 2)
- RIBC1 (RIB43A domain with coiled-coils 1)
- RIBC2 (RIB43A domain with coiled-coils 2)
- SEPTIN12 (septin 12)
- SLC9B2 (solute carrier family 9 member B2)
- SPACA9 (sperm acrosome associated 9)
- SPAG17 (sperm associated antigen 17)
- SPAG8 (sperm associated antigen 8)
- SPEF2 (sperm flagellar 2)
- SPEM1 (spermatid maturation 1)
- SPMIP10 (sperm microtubule inner protein 10)
- SPMIP11 (sperm microtubule inner protein 11)
- SPMIP6 (sperm microtubule inner protein 6)
- SPMIP8 (sperm microtubule inner protein 8)
- SPMIP9 (sperm microtubule inner protein 9)
- TBC1D21 (TBC1 domain family member 21)
- TEKT1 (tektin 1)
- TEKT3 (tektin 3)
- TEKT4 (tektin 4)
- TEKT5 (tektin 5)
- TEKTIP1 (tektin bundle interacting protein 1)
- TEKTL1 (tektin like 1)
- TMEM217 (transmembrane protein 217)
- TMEM232 (transmembrane protein 232)
- TNP1 (transition protein 1)
- TPGS1 (tubulin polyglutamylase complex subunit 1)
- TSSK4 (testis specific serine kinase 4)
- TSSK6 (testis specific serine kinase 6)
- TTC12 (tetratricopeptide repeat domain 12)
- TTC21A (tetratricopeptide repeat domain 21A)
- TTLL5 (tubulin tyrosine ligase like 5)
- TUBB4B (tubulin beta 4B class IVb)
- TXNDC2 (thioredoxin domain containing 2)
- YIF1B (Yip1 interacting factor homolog B, membrane trafficking protein)
- ZMYND12 (zinc finger MYND-type containing 12)

GO term: cilium movement
The directed, self-propelled movement of a cilium.
Identifier: GO:0003341
Synonyms: microtubule-based flagellum movement
Parent terms: is a microtubule-based movement
Child terms with annotated genes: epithelial cilium movement involved in extracellular fluid movement (12); cilium movement involved in cell motility (125)
